Transcription factor: ZNF280C (zinc finger protein 280C)
Species: Homo sapiens
Database: ChEA3 tissue library, liver
Content: genes co-expressed with the factor in samples of this tissue

Co-expressed genes (300):
ZNF184, TCERG1, PTPDC1, MINAR1, RPS3AP43, QSER1, SCML2, RAVER2, NAA25, MGA, CEP97, ZNF85, WDR53, ZNF81, LDAH, BUB1B, RFX3, HNRNPK, MED17, WDR75, PURG, MATR3, UTP20, ZNF738, RFX7,
NOL8, CPAP, PHIP, RBM12, UBXN7, CENPCP1, CENPO, ZSCAN12, FBXO30, SPDYA, CCDC171, MAP3K7, VPS33B, B3GLCT, ZNHIT6, TMEM69, ZNF484, MSH2, SMC3, ZDHHC13, IQCB1, ZNF521, REST, ZNF180, RIMKLB,
ZNF93, HEATR6, RPS3A, CBX1, HNRNPA1, ZFR, MTF2, USP45, CDC73, CBX5, NHS, EML1, TOP2B, DDX52, CEP135, QTRT2, SPIN1, PRPF40A, PTBP3, TSTD2, ARHGEF33, ZZZ3, RP11-762H8.2, EXTL2, ZCCHC4,
HP1BP3, RPL35AP31, CENPL, UBE3D, IMPG2, TCF12, HNRNPC, PUM1, SLF2, NSMAF, SLC39A10, AP3M1, SOCS4, CSTF3, RAB38, CAPRIN1, ZNF92, KDM5B, RTKN2, INTS2, TP53BP1, RPS6KB1, EFCAB7, ZNF737, HMGN1,
SLC25A36, RP11-111F5.2, C5orf34, UBE2D1, BRIP1, VN1R81P, DDX18, MTRNR2L10, ZNF43, RBM26, ICE1, NPM1, ZNF711, CCNL2P1, CYP27C1, TNPO1, CKAP5, TICRR, JHY, SMARCA5, USP1, DNA2, ZNF430, GTF3C3, PRPF38A,
CAMKK1, ZNF146, GEMIN2, SLC4A7, RPL7AP11, FUBP1, KIF14, NAT10, CNTRL, RP11-309L24.6, HTATSF1, CDK6, RP11-157G21.2, BRD8, CBL, WDHD1, RANBP2, AQR, KIAA0753, TTF2, PPM1D, KANSL2, FAR1, BP-21201H5.1, TOPBP1,
SMARCAD1, ADAM17, DPY19L1P1, KBTBD2, ZNF721, RP9P, DDX20, TEX10, MOSPD2, CEP128, NSD1, TTK, CHEK1, RABGAP1, SLC9A6, TAF1L, PRKCI, NCBP2, SINHCAF, CCDC6, BTF3L4, NCBP3, POLR2B, TSPYL3, ZNF660,
THOC2, AGGF1P2, ZNF620, ZBTB35, MTBP, ERG, SPICE1, GTF3C4, RALGAPB, FHL3, ZSCAN20, AHCTF1, ZNF681, SUSD5, RPE, MIS12, TARBP1, ZNF544, RFTN2, SPDL1, CCT6A, TTC21A, KDM3B, FXR1, ZNF286A,
DNAJC18, PMS2, CTD-2182N23.1, RPL15, ZNF510, INIP, SP3, XPO1, CTD-2165H16.3, ALMS1, TUT4, SKA3, SUV39H2, RBBP4, SPTLC2, ASB10, FBXO45, U2SURP, LIN9, DNMT3A, UBR5, PDCL, TNKS2, EED, STRBP,
CHD6, RP11-613M10.8, RP3-395C13.1, DPF1, BTN2A3P, ZBTB39, PLCB4, ERCC6L, CEP350, ICE2, MCM8, TSEN15P2, NCBP1, TAS2R40, NUP205, NPM1P9, NAA15, AP3B1, FAM135A, MARCHF6, RP11-170N16.2, ZNF724, DDHD2, SGTB, STIL,
IPO7, BTF3P15, LARS1, MTND2P6, DYNC2H1, RAD54B, HOXA2, DDX17, ZNF14, RP11-144G6.13, EIF4G2, CLASP2, ZNF549, HNRNPCP6, SENP1, RFWD3, SNX6P1, HNRNPDL, ANKRD34A, PPAT, RP11-38C17.1, HUS1B, RP11-1134I14.6, DCAF16, MND1,
CLHC1, HDAC2, ZMYM3, CUL2, ZNF714, AGGF1P1, LDHB, SPATS2, PAPOLA, CAND1, ZWILCH, HTR1F, SF3B3, GPATCH1, ACTL6A, AC005363.9, SMARCC1, DHX15, TET1, SRSF10, CNEP1R1, STT3B, DENND5A, EPC2, RP11-382A20.3
